# LINC01505

Organism: Homo sapiens
Source: Enrichr library lncHUB lncRNA Co-Expression
Set type: genes whose expression correlates most with the named gene across public RNA-seq samples
Resource: https://amp.pharm.mssm.edu/lnchub/

Genes (100):
BMP8B, VAT1, TSLP, HPS4, SCFD2, EN2, CAPN3, TMCC2, TTYH2, FAM167B, TRIM63, FNTB, KIAA1755, SORT1, MGAT5B, TYR, ARHGEF11, GPR143, ST3GAL6, TIMP2, GPRIN1, MMP17, SDC3, AGAP3, MYEF2,
MITF, PPT2, SRGAP2C, OR7A5, SNCA, SNX8, ITPKB, C1orf216, FOXD3, PPT2-EGFL8, TEKTIP1, ABL2, PHACTR1, GYPC, CA14, TFAP2A, MAD1L1, SHC4, TMEM229B, SLC24A5, IRF4, EFR3B, MYO5A, PLOD3, BIN3,
P2RX7, SRGAP2, POMT2, SOX10, LIX1L, PLXNC1, SIRPA, MDGA2, ROPN1, CLCN7, GPR137B, PRDM7, AP1S2, STXBP1, TRIB2, ST8SIA1, CYTH3, PMP22, ENTHD1, IGSF11, SRGAP2B, MLANA, ANXA5, MC1R, MCAM,
SLC45A2, FMN1, LZTS1, PMEL, TRIM51, KCNAB2, C10orf90, OR5M8, SYDE1, MIA-RAB4B, CDK2, EDNRB, EXTL1, ST3GAL4, MOK, TRPV2, SOX5, NSG1, AGPAT1, CHCHD6, EMP3, MFSD12, CEP295NL, C8orf58, MICAL3
